mRNA CDS binding
Saccharomyces cerevisiae S288C, Gene Ontology annotations

Binding to an mRNA molecule coding sequence (CDS).

Identifier: GO:1990715
Synonyms: mRNA coding region binding; mRNA coding sequence binding
Parent terms: is a mRNA binding
Aspect: molecular function
Evidence codes: IDA direct assay; IEA electronic annotation

Genes annotated directly (2):
- PFK1 (6-phosphofructokinase subunit alpha): enables, IDA (has input CLN3) PMID:41816908; IEA
- PFK2 (6-phosphofructokinase subunit beta): enables, IDA (has input CLN3) PMID:41816908; IEA
